Organism: Mus musculus
Source: miEAA, GO Annotations indirect mature

microRNAs (12):
- mmu-miR-378b
- mmu-miR-15a-5p
- mmu-miR-687
- mmu-miR-16-5p
- mmu-miR-541-5p
- mmu-miR-27a-3p
- mmu-miR-9-5p
- mmu-miR-501-5p
- mmu-miR-129-5p
- mmu-miR-124-5p
- mmu-miR-362-5p
- mmu-miR-1897-5p

microRNA set: corticotropin hormone secreting cell differentiation (GO:0060128)
